# tumor necrosis factor mediated signaling pathway

Organism: Homo sapiens
Source: Rat Genome Database Pathway Ontology annotations
Evidence codes: EXP inferred from experiment; ISO sequence orthology; TAS traceable author statement

Tumor necrosis factor (Tnf) signaling plays pivotal roles in immunity, cell proliferation, differentiation and apoptosis by activating several pathways. NF-kB is a major pathway activated by Tnf; others include JNK and P38 MAPK. Through receptor-associated adapters, Tnf elicits apoptosis via the extrinsic pathway. Deregulation of Tnf signaling has been implicated in a great number of human diseases - cerebral malaria, cancer and multiple sclerosis are a few examples.

Genes annotated directly (27):
- ADAM17 (ADAM metallopeptidase domain 17): EXP from PID; TAS PMID:12655295
- BAG4 (BAG cochaperone 4): EXP from PID; TAS PMID:12655295
- BIRC2 (baculoviral IAP repeat containing 2): EXP from PID; TAS PMID:23085193
- BIRC3 (baculoviral IAP repeat containing 3): EXP from PID; TAS PMID:23085193
- CHUK (component of inhibitor of nuclear factor kappa B kinase complex): EXP from PID; TAS PMID:12655295
- CYLD (CYLD lysine 63 deubiquitinase): EXP from PID; TAS PMID:21119682; TAS PMID:23312890
- FADD (Fas associated via death domain): EXP from PID; TAS PMID:12655295
- IKBKB (inhibitor of nuclear factor kappa B kinase subunit beta): EXP from PID; TAS PMID:12655295
- IKBKG (inhibitor of nuclear factor kappa B kinase regulatory subunit gamma): EXP from PID; TAS PMID:12655295
- ITCH (itchy E3 ubiquitin protein ligase): TAS PMID:21119682; TAS PMID:23312890
- MAP3K7 (mitogen-activated protein kinase kinase kinase 7): EXP from PID; TAS PMID:21135871
- RBCK1 (RANBP2-type and C3HC4-type zinc finger containing 1): TAS PMID:23085193
- RIPK1 (receptor interacting serine/threonine kinase 1): EXP from PID; TAS PMID:12655295; TAS PMID:23085193
- RNF11 (ring finger protein 11): TAS PMID:21119682; TAS PMID:23312890
- RNF31 (ring finger protein 31): TAS PMID:23085193
- SHARPIN (SHANK associated RH domain interactor): TAS PMID:23085193
- TAB1 (TGF-beta activated kinase 1 (MAP3K7) binding protein 1): EXP from PID; TAS PMID:21135871
- TAB2 (TGF-beta activated kinase 1 (MAP3K7) binding protein 2): EXP from PID; TAS PMID:21135871
- TAB3 (TGF-beta activated kinase 1 (MAP3K7) binding protein 3): TAS PMID:21135871
- TAX1BP1 (Tax1 binding protein 1): TAS PMID:21119682; TAS PMID:23312890
- TNF (tumor necrosis factor): EXP from PID; TAS PMID:12655295
- TNFAIP3 (TNF alpha induced protein 3): EXP from PID; TAS PMID:21119682; TAS PMID:23312890
- TNFRSF1A (TNF receptor superfamily member 1A): EXP from PID; TAS PMID:12655295; ISO PMID:20967881
- TNFRSF1B (TNF receptor superfamily member 1B): EXP from PID; TAS PMID:12655295
- TRADD (TNFRSF1A associated via death domain): EXP from PID; TAS PMID:12655295
- TRAF2 (TNF receptor associated factor 2): EXP from PID; TAS PMID:12655295; TAS PMID:23085193; 1 more
- TRAF5 (TNF receptor associated factor 5): TAS PMID:23085193

Genes annotated directly: EXP from PID (27):
- MAP4K2 (mitogen-activated protein kinase kinase kinase kinase 2)
- RFFL (ring finger and FYVE like domain containing E3 ubiquitin protein ligase)
- MAP2K7 (mitogen-activated protein kinase kinase 7)
- PRKCZ (protein kinase C zeta)
- NFKB1 (nuclear factor kappa B subunit 1)
- TRAF1 (TNF receptor associated factor 1)
- TXN (thioredoxin)
- SMPD1 (sphingomyelin phosphodiesterase 1)
- MAP2K3 (mitogen-activated protein kinase kinase 3)
- NRK (Nik related kinase)
- MADD (MAP kinase activating death domain)
- MAP3K3 (mitogen-activated protein kinase kinase kinase 3)
- PRKCI (protein kinase C iota)
- MAP4K5 (mitogen-activated protein kinase kinase kinase kinase 5)
- RELA (RELA proto-oncogene, NF-kB subunit)
- SQSTM1 (sequestosome 1)
- MAP4K4 (mitogen-activated protein kinase kinase kinase kinase 4)
- SMPD2 (sphingomyelin phosphodiesterase 2)
- TNIK (TRAF2 and NCK interacting kinase)
- CASP8 (caspase 8)
- NSMAF (neutral sphingomyelinase activation associated factor)
- CAV1 (caveolin 1)
- MAP4K3 (mitogen-activated protein kinase kinase kinase kinase 3)
- RACK1 (receptor for activated C kinase 1)
- MAP3K5 (mitogen-activated protein kinase kinase kinase 5)
- MAP3K1 (mitogen-activated protein kinase kinase kinase 1)
- STAT1 (signal transducer and activator of transcription 1)

Identifier: PW:0000233
Parent terms: is a extrinsic apoptotic pathway; is a tumor necrosis factor superfamily mediated signaling pathway; is a pro-inflammatory cytokine mediated pathway
